# Anterior beaking of lower thoracic vertebrae

Organism: Homo sapiens
Source: Human Phenotype Ontology gene annotations

Anterior tongue-like protrusions of the lower thoracic vertebral bodies.

Genes with this phenotype in their diseases (1):
- GUSB (glucuronidase beta): mucopolysaccharidosis type 7 (OMIM:253220); Mucopolysaccharidosis type 7 (ORPHA:584, very frequent)

Identifier: HP:0004607
Parent terms: is a Beaking of vertebral bodies
